Organism: Mus musculus
Source: miEAA, Cellular miRNAome Highly expressed mature

microRNAs (10):
- mmu-let-7c-5p
- mmu-miR-222-3p
- mmu-miR-92a-3p
- mmu-miR-10a-5p
- mmu-miR-191-5p
- mmu-miR-26a-5p
- mmu-miR-22-3p
- mmu-miR-21a-5p
- mmu-miR-143-3p
- mmu-miR-10b-5p

microRNA set: Highly expressed in Fibroblast dermal
